beta-thalassemia
Homo sapiens, Harmonizome dataset GAD Gene-Disease Associations

A thalassemia characterized by the reduced or absent synthesis of the beta globin chains of hemoglobin. (Human Disease Ontology, DOID_12241)

Set type: disease
Association: gene-disease associations curated from genetic association studies
Measurement: genetic association by data aggregation from genome-wide association and other genetic association studies

Genes (13):
- F5 (coagulation factor V)
- PROCR (protein C receptor)
- HBG1 (hemoglobin subunit gamma 1)
- HBA1 (hemoglobin subunit alpha 1)
- MTHFR (methylenetetrahydrofolate reductase)
- HBG2 (hemoglobin subunit gamma 2)
- TNF (tumor necrosis factor)
- VDR (vitamin D receptor)
- HBS1L (HBS1 like translational GTPase)
- NOS1 (nitric oxide synthase 1)
- HBB (hemoglobin subunit beta)
- NOS2 (nitric oxide synthase 2)
- F2 (coagulation factor II, thrombin)
